breast hyperplasia cell
Homo sapiens, Harmonizome dataset TISSUES Text-mining Tissue Protein Expression Evidence Scores

Hyperplasia or hypergenesis means abnormal cell proliferation of cells. It may result in the gross enlargement of an organ and the term is sometimes mixed with benign neoplasia/ benign tumor. (BRENDA Tissue and Enzyme Source Ontology, BTO_0005016)

Set type: tissue
Association: protein-tissue associations from automated text-mining of biomedical literature
Measurement: association by text-mining

Genes (9):
- DEK (DEK proto-oncogene)
- LY75 (lymphocyte antigen 75)
- ERBB2 (erb-b2 receptor tyrosine kinase 2)
- TGFBR2 (transforming growth factor beta receptor 2)
- ESR1 (estrogen receptor 1)
- TP53 (tumor protein p53)
- IGFBP3 (insulin like growth factor binding protein 3)
- IL4 (interleukin 4)
- LYZ (lysozyme)
